# Coronavirus infectious disease

Organism: Mus musculus
Source: Alliance of Genome Resources disease annotations
Evidence codes: IEA electronic annotation; TAS traceable author statement

A viral infectious disease that has material basis in Coronavirus.

Associated genes (20):
- Ace (angiotensin I converting enzyme): implicated via orthology, IEA based on ACE (Hsa)
- Ace2 (angiotensin converting enzyme 2): implicated via orthology, IEA based on ACE2 (Hsa)
- Ccr1 (C-C motif chemokine receptor 1): implicated, TAS (Ccr1<tm1Gao>) PMID:19079579
- Ccr2 (C-C motif chemokine receptor 2): implicated, TAS (Ccr2<tm1Mae>) PMID:19079579
- Ccr5 (C-C motif chemokine receptor 5): implicated, TAS (Ccr5<tm1Kuz>) PMID:19079579
- Cd209a (CD209a antigen): implicated via orthology, IEA based on CD209 (Hsa)
- Cd209b (CD209b antigen): implicated via orthology, IEA based on CD209 (Hsa)
- Cd209c (CD209c antigen): implicated via orthology, IEA based on CD209 (Hsa)
- Cd209d (CD209d antigen): implicated via orthology, IEA based on CD209 (Hsa)
- Cd209e (CD209e antigen): implicated via orthology, IEA based on CD209 (Hsa)
- Cxcl2 (C-X-C motif chemokine ligand 2): marker via orthology, IEA based on Cxcl2 (Rno)
- Cxcl3 (C-X-C motif chemokine ligand 3): marker via orthology, IEA based on Cxcl3 (Rno)
- Egfr (epidermal growth factor receptor): implicated, TAS (Egfr<Mhdadsk5>) PMID:28404843
- Mbl2 (mannose-binding lectin (protein C) 2): implicated via orthology, IEA based on MBL2 (Hsa)
- Muc4 (mucin 4): implicated, TAS (Muc4<tm1Unc>)
- Myd88 (myeloid differentiation primary response gene 88): implicated, TAS (Myd88<tm1Aki>) PMID:19079579
- Ppp1r14c (protein phosphatase 1, regulatory inhibitor subunit 14C): implicated, TAS (Ppp1r14c<tm1Uhl>) PMID:27663205
- Serpine1 (serine (or cysteine) peptidase inhibitor, clade E, member 1): implicated, TAS (Serpine1<tm1Mlg>) PMID:23919993
- Sftpd (surfactant associated protein D): marker via orthology, IEA based on Sftpd (Rno)
- Ticam2 (TIR domain containing adaptor molecule 2): implicated, TAS (Ticam2<tm1Aki>) PMID:28592648

Further genes annotated to more specific terms (184):
Pdgfb, Gzmb, C3, Cd9, Nppb, Serpina3k, Il10, H2-M10.1, C1qb, Agtr1b, H2-D1, Sele, Hgf, Retn, Mb, Il6, H2-Ea, Fgf2, Rab31, Clcf1, Hbb-bh2, Prl, Ifitm3, Ccl4, H2-M2,
Il7, Ctsm, Ctss, F2, Il4, Tlr3, H2-Q4, Pomc, Cts8, Mmp1a, Mmp2, Cd14, H2-Q2, Gzmd, H2-T23, Fgf7, Nefl, Ctsj, Vdr, Hbb-bs, Thbs1, Csf1, Bdh1, Serpina3b, Mmp1b,
Gc, Gh, Il9, Dpp4, Il17a, Nrp1, Kir3dl1, Il2rg, Hbb-bt, Tlr7, A2m, S100a8, Stat1, Btk, Ctsd, Gzme, Cxcl1, Lhb, H2-Q8, Lcn2, H2-M10.4, Cd3e, Cts3, Casp3, Il2rb,
Cxcl5, Serpinf2, Cfh, Ftl1, H2-K1, Il1b, Gzmn, Lgals3, Ifnl2, Vegfa, Ccl27al, C5ar1, Nfil3, Kir3dl2, Il1r1, Ccl3, Tnnt2, Gzmg, Serpina3i, Bpi, Ifnb1, Ccl8, Crp, Gfap, Serpina3f,
C4bp, Ifitm7, Ccl5, Casp9, H2-Q6, Csf3, H2-Q7, Msr1, Ctsl, H2-M10.2, Thbd, F3, Il18, Gzmf, Serpina3g, Pecam1, Csf2, Ccl7, Gzmc, Ccl2, Tlr2, Cd68, Tshb, Irf3, Ifnl3,
Ccl11, Ifitm2, Mill2, Il2ra, H2-Eb2, Serpina3m, H2-L, Zp3r, H2-Q1, Cd8a, Hp, Slpi, Mill1, Hbb-b1, Tgfb1, Hbb-b2, Il13, Itga2b, Serpina3j, Il2, Serpina3c, Fut2b, Cxcl10, Ccl12, Serping1,
Alb, Ifng, Anpep, Ifitm6, Agtr1a, Tlr8, Cd4, H2-Q10, Angpt2, Ifitm1, Plat, Fshb, Il12rb1, Cxcl9, Ccl27b, Fut2, H2-M3, H2-Eb1, Plg, Fth1, Gstt1, Cfhr4, Ccl27a, Igf1, Tnf,
Serpina3n, Elane, BC051665, Serpina3a, Calca, Mmp8, Cxcl16, Ftl2-ps, Abo

Identifier: DOID:0080599
Synonyms: Coronavirus infection; Coronavirus Infections
Parent terms: is a Coronaviridae Infections
Child terms with annotated genes: COVID-19 (139); Middle East respiratory syndrome (1); long COVID (1); severe acute respiratory syndrome (81)
